# calcium-activated potassium channel activity

Organism: Homo sapiens
Source: Gene Ontology annotations
Aspect: molecular function
Evidence codes: IBA biological aspect of ancestor; IDA direct assay; IEA electronic annotation; TAS traceable author statement

Enables the transmembrane transfer of a potassium cation by a channel that opens when a calcium cation has been bound by the channel complex or one of its constituent parts.

Genes annotated directly (12):
- KCNMB1 (potassium calcium-activated channel subfamily M regulatory beta subunit 1): enables, TAS PMID:8612769; IEA
- KCNN2 (potassium calcium-activated channel subfamily N member 2): enables, IDA PMID:17110593; IEA
- KCNN3 (potassium calcium-activated channel subfamily N member 3): enables, IEA
- KCNMA1 (potassium calcium-activated channel subfamily M alpha 1): enables, IDA PMID:11245614; IDA PMID:11880513; IDA PMID:17706472; IDA PMID:18458941; 4 more
- KCNMB3 (potassium calcium-activated channel subfamily M regulatory beta subunit 3): enables, IDA PMID:10692449; IEA
- CCT8L2 (chaperonin containing TCP1 subunit 8 like 2): enables, TAS PMID:10585773
- KCNMB2 (potassium calcium-activated channel subfamily M regulatory beta subunit 2): enables, IDA PMID:10692449; IEA
- KCNK18 (potassium two pore domain channel subfamily K member 18): enables, IEA
- KCNN1 (potassium calcium-activated channel subfamily N member 1): enables, TAS PMID:8781233; IEA
- KCNN4 (potassium calcium-activated channel subfamily N member 4): enables, IDA PMID:18796614; IDA PMID:26148990; TAS PMID:9380751; IEA
- KCNMB4 (potassium calcium-activated channel subfamily M regulatory beta subunit 4): enables, IDA PMID:10692449; IEA
- PKD2L1 (polycystin 2 like 1, transient receptor potential cation channel): enables, IDA PMID:10517637; IBA

Identifier: GO:0015269
Parent terms: is a calcium-activated cation channel activity; is a potassium channel activity
Child terms with annotated genes: small conductance calcium-activated potassium channel activity (4); intermediate conductance calcium-activated potassium channel activity (1); large conductance calcium-activated potassium channel activity (1)
